tubular endosome
Dictyostelium discoideum, Gene Ontology annotations

A network of fine tubules in the vicinity of the Golgi complex and around the centriole.

Identifier: GO:0097422
Parent terms: is a cellular anatomical structure; part of endosome
Aspect: cellular component
Evidence codes: IBA biological aspect of ancestor

Genes annotated directly (1):
- DDB_G0284213 (hypothetical protein): is active in, IBA
